# pontocerebellar hypoplasia type 13

Organism: Homo sapiens
Source: Rat Genome Database disease ontology annotations
Evidence codes: IAGP association of genotype and phenotype

A pontocerebellar hypoplasia characterized by global developmental delay, impaired intellectual development with absent speech, microcephaly, and progressive atrophy of the cerebellar vermis and brainstem that has material basis in homozygous or compound heterozygous mutation in the VPS51 gene on chromosome 11q13.1.

Genes annotated directly (1):
- VPS51 (VPS51 subunit of GARP complex): IAGP from ClinVar; IAGP from OMIM; IAGP from ClinVar PMID:25741868; 1 more

Identifier: DOID:0112332
Synonyms: PCH13; VPS51-related condition
Parent terms: is a autosomal recessive disease; is a pontocerebellar hypoplasia
